heart disease (part 2 of 2)
Mus musculus, Alliance of Genome Resources disease annotations

A cardiovascular system disease that involves the heart.

Identifier: DOID:114
Synonyms: cardiac disease; cardiac diseases; heart diseases
Parent terms: is a thoracic disease; is a cardiovascular system disease
Child terms with annotated genes: hereditary systemic amyloidosis 1 (1); cardiomyopathy (738); endocardium disease (19); pericardium disease (2); chronic atrial and intestinal dysrhythmia (1); FICUS syndrome (1); GM1 gangliosidosis type 1 (1); immunoglobulin light chain amyloidosis (4); agenesis of corpus callosum, cardiac, ocular, and genital syndrome (1); lethal congenital glycogen storage disease of heart (3); heart conduction disease (133); endocarditis (1); hypertensive heart disease (1); cystic echinococcosis (6); congenital heart disease (457); heart valve disease (297); congestive heart failure (285); Cardiac Arrhythmias (119); Cardiomegaly (289); Ventricular Outflow Obstruction (227); Myocardial Ischemia (513); heart aneurysm (2); toxocariasis (1)
Further genes annotated only to more specific terms: 1244
Evidence codes: IEA electronic annotation; TAS traceable author statement

Associated genes, continued:
- Kcne2: marker via orthology, IEA based on Kcne2 (Rno)
- Kcnj11: marker via orthology, IEA based on Kcnj11 (Rno)
- Kcnj8: marker via orthology, IEA based on Kcnj8 (Rno) | implicated via orthology, IEA based on KCNJ8 (Hsa)
- Kcnk18: implicated via orthology, IEA based on sand (Dme)
- Kcnk2: marker via orthology, IEA based on Kcnk2 (Rno)
- Kcnmb1: implicated via orthology, IEA based on KCNMB1 (Hsa)
- Kcnn4 (potassium intermediate/small conductance calcium-activated channel, subfamily N, member 4): implicated via orthology, IEA based on Kcnn4 (Rno) | marker via orthology, IEA based on Kcnn4 (Rno)
- Kdr (kinase insert domain protein receptor): marker via orthology, IEA based on KDR (Hsa)
- Klf15: marker via orthology, IEA based on Klf15 (Rno)
- Klk1: implicated via orthology, IEA based on KLK1 (Hsa)
- Klk1b1: implicated via orthology, IEA based on KLK1 (Hsa)
- Klk1b11: implicated via orthology, IEA based on KLK1 (Hsa)
- Klk1b16: implicated via orthology, IEA based on KLK1 (Hsa)
- Klk1b21: implicated via orthology, IEA based on KLK1 (Hsa)
- Klk1b22: implicated via orthology, IEA based on KLK1 (Hsa)
- Klk1b24: implicated via orthology, IEA based on KLK1 (Hsa)
- Klk1b26: implicated via orthology, IEA based on KLK1 (Hsa)
- Klk1b27: implicated via orthology, IEA based on KLK1 (Hsa)
- Klk1b3: implicated via orthology, IEA based on KLK1 (Hsa)
- Klk1b4: implicated via orthology, IEA based on KLK1 (Hsa)
- Klk1b5: implicated via orthology, IEA based on KLK1 (Hsa)
- Klk1b8: implicated via orthology, IEA based on KLK1 (Hsa)
- Klk1b9: implicated via orthology, IEA based on KLK1 (Hsa)
- Kras: implicated via orthology, IEA based on Ras85D (Dme)
- Lepr: implicated via orthology, IEA based on LEPR (Hsa); IEA based on Lepr (Rno)
- Lgals2: implicated via orthology, IEA based on LGALS2 (Hsa)
- Lifr: marker via orthology, IEA based on Lifr (Rno)
- Lipc: implicated via orthology, IEA based on LIPC (Hsa)
- Lipe: implicated via orthology, IEA based on Lipe (Rno)
- Loxl1: marker via orthology, IEA based on Loxl1 (Rno)
- Lpl: marker via orthology, IEA based on Lpl (Rno)
- Lrp1: implicated via orthology, IEA based on LRP1 (Hsa)
- Lyn (Lyn proto-oncogene, Src family tyrosine kinase): marker via orthology, IEA based on Lyn (Rno)
- Map1lc3a: marker via orthology, IEA based on Map1lc3a (Rno)
- Map1lc3b: implicated via orthology, IEA based on Map1lc3b (Rno)
- Map2k3: implicated via orthology, IEA based on Map2k3 (Rno)
- Map2k7 (mitogen-activated protein kinase kinase 7): implicated via orthology, IEA based on hep (Dme)
- Map3k7: marker via orthology, IEA based on Map3k7 (Rno)
- Mapk1: implicated via orthology, IEA based on Mapk1 (Rno)
- Mapk8: marker via orthology, IEA based on Mapk8 (Rno)
- Mb (myoglobin): implicated via orthology, IEA based on MB (Hsa); IEA based on Mb (Rno)
- Mc4r: implicated via orthology, IEA based on Mc4r (Rno)
- Me1: marker via orthology, IEA based on Me1 (Rno)
- Me2: marker via orthology, IEA based on Me2 (Rno)
- Med13: marker via orthology, IEA based on Med13 (Rno)
- Meis1: marker via orthology, IEA based on MEIS1 (Hsa)
- Met: marker via orthology, IEA based on Met (Rno)
- Mfn1: marker via orthology, IEA based on Mfn1 (Rno)
- Mfn2: marker via orthology, IEA based on Mfn2 (Rno)
- Mgp: implicated via orthology, IEA based on MGP (Hsa)
- Mif: marker via orthology, IEA based on Mif (Rno)
- Mir126a: marker via orthology, IEA based on MIR126 (Hsa)
- Mir145a: marker via orthology, IEA based on MIR145 (Hsa)
- Mir146: marker via orthology, IEA based on MIR146A (Hsa)
- Mir155 (microRNA 155): marker via orthology, IEA based on MIR155 (Hsa)
- Mir221: marker via orthology, IEA based on MIR221 (Hsa)
- Mir222: marker via orthology, IEA based on MIR222 (Hsa)
- Mir30a: marker via orthology, IEA based on MIR30A (Hsa)
- Mlxip: implicated via orthology, IEA based on MLXIP (Hsa)
- Mlxipl: implicated via orthology, IEA based on MLXIPL (Hsa)
- Mlycd: marker via orthology, IEA based on Mlycd (Rno)
- Mmp1a: implicated via orthology, IEA based on MMP1 (Hsa)
- Mmp1b: implicated via orthology, IEA based on MMP1 (Hsa)
- Mmp2: marker via orthology, IEA based on Mmp2 (Rno)
- Mmp3: implicated via orthology, IEA based on MMP3 (Hsa)
- Mmp7: marker via orthology, IEA based on Mmp7 (Rno)
- Mmp9: marker via orthology, IEA based on Mmp9 (Rno)
- Mpo: marker via orthology, IEA based on MPO (Hsa)
- Mrtfa: marker via orthology, IEA based on Mrtfa (Rno)
- Msr1: marker via orthology, IEA based on MSR1 (Hsa)
- Mthfr (methylenetetrahydrofolate reductase): implicated via orthology, IEA based on MTHFR (Hsa)
- Mtor (mechanistic target of rapamycin kinase): implicated via orthology, IEA based on Mtor (Rno)
- Mtpn: marker via orthology, IEA based on Mtpn (Rno)
- Mtr: implicated via orthology, IEA based on MTR (Hsa)
- Mtrr (5-methyltetrahydrofolate-homocysteine methyltransferase reductase): implicated via orthology, IEA based on MTRR (Hsa)
- Mttp: implicated via orthology, IEA based on MTTP (Hsa)
- Muc1: marker via orthology, IEA based on MUC1 (Hsa)
- Myc: implicated via orthology, IEA based on Myc (Rno)
- Myh15: implicated via orthology, IEA based on MYH15 (Hsa)
- Myh4: marker via orthology, IEA based on Myh4 (Rno)
- Myh6: marker via orthology, IEA based on Myh6 (Rno)
- Myh7: marker via orthology, IEA based on MYH7 (Hsa), Myh7 (Rno)
- Ndufs3: marker via orthology, IEA based on Ndufs3 (Rno)
- Nfatc4: implicated via orthology, IEA based on NFATC4 (Hsa)
- Nfe2l2: marker via orthology, IEA based on Nfe2l2 (Rno)
- Nfkbia: marker via orthology, IEA based on Nfkbia (Rno)
- Nme1: marker via orthology, IEA based on Nme1 (Rno)
- Nos1: marker via orthology, IEA based on Nos1 (Rno)
- Nos2: marker via orthology, IEA based on NOS2 (Hsa)
- Nos3: marker via orthology, IEA based on Nos3 (Rno) | implicated via orthology, IEA based on NOS3 (Hsa)
- Notch1: marker via orthology, IEA based on Notch1 (Rno)
- Nox4: marker via orthology, IEA based on Nox4 (Rno)
- Nppa (natriuretic peptide type A): marker via orthology, IEA based on NPPA (Hsa), Nppa (Rno) | implicated via orthology, IEA based on Nppa (Rno)
- Nppb: implicated via orthology, IEA based on Nppb (Rno) | marker via orthology, IEA based on NPPB (Hsa), Nppb (Rno)
- Nppc: marker via orthology, IEA based on Nppc (Rno)
- Npr1: marker via orthology, IEA based on Npr1 (Rno)
- Npy: marker via orthology, IEA based on NPY (Hsa)
- Nqo1: marker via orthology, IEA based on Nqo1 (Rno)
- Nr1h3 (nuclear receptor subfamily 1, group H, member 3): implicated via orthology, IEA based on NR1H3 (Hsa) | marker via orthology, IEA based on NR1H3 (Hsa)
- Nr3c2: implicated via orthology, IEA based on Nr3c2 (Rno)
- Nras: implicated via orthology, IEA based on Ras85D (Dme)
- Nrf1: marker via orthology, IEA based on Nrf1 (Rno)
- Nucleolin: marker via orthology, IEA based on Nucleolin (Rno)
- Oaz1: implicated via orthology, IEA based on OAZ1 (Hsa)
- Ogg1 (8-oxoguanine DNA-glycosylase 1): implicated via orthology, IEA based on OGG1 (Hsa)
- Ogt: marker via orthology, IEA based on Ogt (Rno)
- Opa1: marker via orthology, IEA based on Opa1 (Rno)
- Oprd1: implicated via orthology, IEA based on Oprd1 (Rno)
- Oprk1: marker via orthology, IEA based on Oprk1 (Rno)
- Parp2: marker via orthology, IEA based on Parp2 (Rno)
- Pbrm1: marker via orthology, IEA based on Pbrm1 (Rno)
- Pcsk9: implicated via orthology, IEA based on PCSK9 (Hsa)
- Pde1a: marker via orthology, IEA based on Pde1a (Rno)
- Pde2a (phosphodiesterase 2A, cGMP-stimulated): marker via orthology, IEA based on Pde2a (Rno)
- Pde3a: marker via orthology, IEA based on Pde3a (Rno)
- Pde5a: implicated via orthology, IEA based on Pde5a (Rno) | marker via orthology, IEA based on PDE5A (Hsa)
- Pde9a: implicated via orthology, IEA based on Pde9a (Rno)
- Pdgfrb: marker via orthology, IEA based on Pdgfrb (Rno)
- Pecam1: marker via orthology, IEA based on PECAM1 (Hsa)
- Penk: marker via orthology, IEA based on Penk (Rno)
- Pgf: marker via orthology, IEA based on PGF (Hsa)
- Phactr1: implicated via orthology, IEA based on PHACTR1 (Hsa) | marker via orthology, IEA based on PHACTR1 (Hsa)
- Pik3cb: implicated via orthology, IEA based on Pi3K92E (Dme)
- Pik3cd: implicated via orthology, IEA based on Pi3K92E (Dme)
- Pla2g7: marker via orthology, IEA based on PLA2G7 (Hsa)
- Plat: marker via orthology, IEA based on Plat (Rno)
- Plau: implicated via orthology, IEA based on Plau (Rno)
- Plcd1: marker via orthology, IEA based on Plcd1 (Rno)
- Plekha7: implicated via orthology, IEA based on Plekha7 (Rno)
- Pln: implicated via orthology, IEA based on Pln (Rno)
- Pltp: marker via orthology, IEA based on PLTP (Hsa)
- Pon1: marker via orthology, IEA based on PON1 (Hsa) | implicated via orthology, IEA based on PON1 (Hsa)
- Pon2: implicated via orthology, IEA based on PON2 (Hsa)
- Postn (periostin, osteoblast specific factor): marker via orthology, IEA based on Postn (Rno)
- Ppara: implicated via orthology, IEA based on PPARA (Hsa)
- Ppard (peroxisome proliferator activator receptor delta): implicated via orthology, IEA based on Ppard (Rno)
- Pparg: implicated via orthology, IEA based on Pparg (Rno)
- Ppargc1a: implicated via orthology, IEA based on Ppargc1a (Rno)
- Ppbp: marker via orthology, IEA based on PPBP (Hsa)
- Ppp3ca: implicated via orthology, IEA based on Ppp3ca (Rno)
- Ppp3cb: implicated via orthology, IEA based on PPP3CB (Hsa), Ppp3cb (Rno)
- Ppp3r1: implicated via orthology, IEA based on PPP3R1 (Hsa), Ppp3r1 (Rno)
- Prkaa2: marker via orthology, IEA based on Prkaa2 (Rno)
- Prkca: implicated via orthology, IEA based on Prkca (Rno)
- Prkcb: implicated via orthology, IEA based on Prkcb (Rno)
- Prkcd: implicated via orthology, IEA based on Prkcd (Rno)
- Prkce: implicated via orthology, IEA based on Prkce (Rno)
- Prkcz: implicated via orthology, IEA based on Prkcz (Rno)
- Prkd1: marker via orthology, IEA based on Prkd1 (Rno) | implicated via orthology, IEA based on PRKD1 (Hsa)
- Pten: implicated via orthology, IEA based on Pten (Rno)
- Ptger2: implicated via orthology, IEA based on Ptger2 (Rno)
- Ptgir: implicated via orthology, IEA based on Ptgir (Rno)
- Ptgs2: implicated via orthology, IEA based on Ptgs2 (Rno)
- Pth: implicated via orthology, IEA based on PTH (Hsa)
- Ptk2: marker via orthology, IEA based on Ptk2 (Rno)
- Ptk2b: marker via orthology, IEA based on Ptk2b (Rno)
- Ptn: marker via orthology, IEA based on Ptn (Rno)
- Pygm: implicated via orthology, IEA based on Pygm (Rno)
- Rac1: implicated via orthology, IEA based on Rac1 (Rno)
- Ramp2: marker via orthology, IEA based on Ramp2 (Rno)
- Rapgef3: marker via orthology, IEA based on Rapgef3 (Rno)
- Rbm10: marker via orthology, IEA based on Rbm10 (Rno)
- Rbp4: marker via orthology, IEA based on RBP4 (Hsa)
- Rcan1: implicated via orthology, IEA based on Rcan1 (Rno)
- Rela: implicated via orthology, IEA based on Rela (Rno)
- Ren1: marker via orthology, IEA based on Ren (Rno)
- Ren2: marker via orthology, IEA based on Ren (Rno)
- Retn: marker via orthology, IEA based on RETN (Hsa)
- Rfc1: marker via orthology, IEA based on Rfc1 (Rno)
- Rhoa: marker via orthology, IEA based on Rhoa (Rno)
- Rock1: implicated via orthology, IEA based on Rock1 (Rno)
- Rock2: implicated via orthology, IEA based on Rock2 (Rno)
- Rps6kb1: marker via orthology, IEA based on Rps6kb1 (Rno)
- Rtel1 (regulator of telomere elongation helicase 1): implicated via orthology, IEA based on RTEL1 (Hsa)
- Ryr1: implicated via orthology, IEA based on RYR1 (Hsa)
- Ryr2: implicated via orthology, IEA based on RYR2 (Hsa) | implicated, TAS (Ryr2<em1Swch>) PMID:33536282
- S100a1: marker via orthology, IEA based on S100A1 (Hsa) | implicated via orthology, IEA based on S100a1 (Rno)
- S100b: marker via orthology, IEA based on S100B (Hsa)
- S1pr1: implicated via orthology, IEA based on S1pr1 (Rno)
- Scn5a: implicated via orthology, IEA based on SCN5A (Hsa)
- Selp: marker via orthology, IEA based on SELP (Hsa)
- Serpina1a: implicated via orthology, IEA based on SERPINA1 (Hsa)
- Serpina1b: implicated via orthology, IEA based on SERPINA1 (Hsa)
- Serpina1c: implicated via orthology, IEA based on SERPINA1 (Hsa)
- Serpina1d: implicated via orthology, IEA based on SERPINA1 (Hsa)
- Serpina1e: implicated via orthology, IEA based on SERPINA1 (Hsa)
- Serpine1: marker via orthology, IEA based on Serpine1 (Rno)
- Serpinf1: marker via orthology, IEA based on SERPINF1 (Hsa)
- Serpinf2: marker via orthology, IEA based on SERPINF2 (Hsa)
- Sfrp4: marker via orthology, IEA based on Sfrp4 (Rno)
- Sirt1 (sirtuin 1): marker via orthology, IEA based on Sirt1 (Rno)
- Sirt6: marker via orthology, IEA based on Sirt6 (Rno)
- Slc1a5: marker via orthology, IEA based on Slc1a5 (Rno)
- Slc22a21 (solute carrier family 22 (organic cation transporter), member 21): marker via orthology, IEA based on Slc22a5 (Rno)
- Slc22a5: marker via orthology, IEA based on Slc22a5 (Rno)
- Slc25a4: implicated via orthology, IEA based on Slc25a4 (Rno) | marker via orthology, IEA based on SLC25A4 (Hsa)
- Slc39a12 (solute carrier family 39 (zinc transporter), member 12): implicated via orthology, IEA based on Slc39a12 (Rno)
- Slc6a4: implicated via orthology, IEA based on SLC6A4 (Hsa)
- Slc7a5: marker via orthology, IEA based on Slc7a5 (Rno)
- Slc8a1: implicated via orthology, IEA based on Slc8a1 (Rno)
- Slc9a1 (solute carrier family 9 (sodium/hydrogen exchanger), member 1): implicated via orthology, IEA based on Slc9a1 (Rno)
- Slc9a3 (solute carrier family 9 (sodium/hydrogen exchanger), member 3): implicated via orthology, IEA based on Slc9a3 (Rno)
- Smarca4: marker via orthology, IEA based on Smarca4 (Rno)
- Smarcd3: marker via orthology, IEA based on Smarcd3 (Rno)
- Sod2: implicated via orthology, IEA based on Sod2 (Rno)
- Sod3: implicated via orthology, IEA based on SOD3 (Hsa), Sod3 (Rno)
- Sox13: implicated via orthology, IEA based on Sox102F (Dme)
- Sox2: implicated via orthology, IEA based on Sox2 (Rno)
- Sox5: implicated via orthology, IEA based on Sox102F (Dme)
- Sox6: implicated via orthology, IEA based on Sox102F (Dme)
- Spp1: implicated via orthology, IEA based on SPP1 (Hsa)
- Srd5a1: marker via orthology, IEA based on SRD5A1 (Hsa)
- Srf: implicated via orthology, IEA based on SRF (Hsa)
- Srsf1: marker via orthology, IEA based on Srsf1 (Rno)
- Star: marker via orthology, IEA based on Star (Rno)
- Stat3: marker via orthology, IEA based on Stat3 (Rno)
- Stox1: implicated via orthology, IEA based on STOX1 (Hsa)
- Tac1: implicated via orthology, IEA based on Tac1 (Rno)
- Tbx2: implicated via orthology, IEA based on TBX2 (Hsa)
- Tbx21: marker via orthology, IEA based on Tbx21 (Rno)
- Tgfb1: marker via orthology, IEA based on TGFB1 (Hsa), Tgfb1 (Rno)
- Tgm2: implicated via orthology, IEA based on Tgm2 (Rno)
- Thbd: marker via orthology, IEA based on THBD (Hsa)
- Thbs1: marker via orthology, IEA based on Thbs1 (Rno)
- Thra (thyroid hormone receptor alpha): marker via orthology, IEA based on Thra (Rno)
- Thrb: marker via orthology, IEA based on Thrb (Rno)
- Timp1: marker via orthology, IEA based on Timp1 (Rno)
- Timp4: marker via orthology, IEA based on Timp4 (Rno)
- Tlr2: implicated via orthology, IEA based on Tlr2 (Rno)
- Tnf: marker via orthology, IEA based on TNF (Hsa), Tnf (Rno)
- Tnni1: implicated via orthology, IEA based on wupA (Dme)
- Tnni2: implicated via orthology, IEA based on wupA (Dme)
- Tnni3: implicated via orthology, IEA based on wupA (Dme)
- Tnnt2 (troponin T2, cardiac): implicated via orthology, IEA based on TNNT2 (Hsa)
- Tomm70a: marker via orthology, IEA based on Tomm70 (Rno)
- Trim44 (tripartite motif-containing 44): marker via orthology, IEA based on TRIM44 (Hsa), Trim44 (Rno) | implicated via orthology, IEA based on Trim44 (Rno)
- Trpm4: marker via orthology, IEA based on Trpm4 (Rno)
- Ttn: implicated via orthology, IEA based on Ttn (Rno)
- Twist1: marker via orthology, IEA based on Twist1 (Rno)
- Txnip: implicated via orthology, IEA based on Txnip (Rno)
- Ucn: marker via orthology, IEA based on Ucn (Rno)
- Ucp2: marker via orthology, IEA based on Ucp2 (Rno)
- Ucp3: marker via orthology, IEA based on Ucp3 (Rno)
- Ugcg: marker via orthology, IEA based on Ugcg (Rno)
- Uts2: marker via orthology, IEA based on UTS2 (Hsa)
- Vcam1: marker via orthology, IEA based on VCAM1 (Hsa)
- Vegfa: marker via orthology, IEA based on VEGFA (Hsa), Vegfa (Rno)
- Vldlr: marker via orthology, IEA based on Vldlr (Rno)
- Vwf: marker via orthology, IEA based on VWF (Hsa)
- Wwtr1: implicated via orthology, IEA based on yki (Dme)
- Xdh: implicated via orthology, IEA based on XDH (Hsa)
- Xrcc3: implicated via orthology, IEA based on XRCC3 (Hsa)
- Yap1: implicated via orthology, IEA based on yki (Dme)
- Yy1 (YY1 transcription factor): implicated via orthology, IEA based on Yy1 (Rno)
